# GABRA1

Organism: Homo sapiens
Source: miEAA, miRTarBase mature

microRNAs (15):
hsa-miR-141-5p hsa-miR-3120-5p hsa-miR-335-5p hsa-miR-3679-3p hsa-miR-4743-3p hsa-miR-4768-5p hsa-miR-4778-5p hsa-miR-627-3p hsa-miR-6758-3p hsa-miR-6809-3p hsa-miR-6817-3p hsa-miR-6833-3p hsa-miR-6873-3p hsa-miR-6888-3p hsa-miR-7110-3p
